EBF1 (EBF transcription factor 1)
Homo sapiens, TFLink, small-scale evidence

Targets (1):
- ATF5 (activating transcription factor 5): chromatin immunoprecipitation assay, inferred by curator [GTRD, TRRUST]; PMID 20423929, 29087512, 27924024
